MGME1 (Homo sapiens): relations recorded in curated interaction databases

MGME1 interacts with AARS2 (BioGRID) [PMID 34079125]; ACAA2 (BioGRID) [PMID 33961781]; ACAD9 (BioGRID) [PMID 32877691]; AJUBA (BioGRID) [PMID 33961781]; ALYREF (BioGRID) [PMID 33961781]; ANKRD9 (BioGRID) [PMID 33961781]; ARFGAP2 (BioGRID) [PMID 35831314]; ASPH (BioGRID) [PMID 33961781]; ATG4B (BioGRID) [PMID 33961781]; ATXN3 (BioGRID) [PMID 29111377]; AUH (BioGRID) [PMID 32877691]; C1QBP (BioGRID) [PMID 32877691]; C2orf73 (BioGRID) [PMID 33961781]; C3orf62 (IntAct) [PMID 35016035]; CBLC (IntAct/BioGRID) [PMID 28514442, 33961781]; CDC37 (BioGRID) [PMID 33961781]; CDCA5 (BioGRID) [PMID 26186194]; CITED1 (BioGRID) [PMID 33961781]; CLPP (BioGRID) [PMID 31056398, 32628020]; COX8A (BioGRID) [PMID 34079125]; CRCP (BioGRID) [PMID 33961781]; CS (BioGRID) [PMID 32877691, 34079125]; DCDC2 (IntAct) [PMID 32296183]; DDX54 (BioGRID) [PMID 33961781]; DHX30 (BioGRID) [PMID 32877691].
MGME1 interacts with DLD (IntAct/BioGRID) [PMID 29128334]; ECSIT (IntAct/BioGRID) [PMID 24344204, 26186194, 28514442, 33961781]; EIF1AD (BioGRID) [PMID 33961781]; EIF2B5 (BioGRID) [PMID 33961781]; EXD2 (BioGRID) [PMID 32877691]; FAHD1 (BioGRID) [PMID 33961781]; FEM1A (BioGRID) [PMID 33961781]; FHIP2B (IntAct) [PMID 34882091]; FKBP4 (IntAct/BioGRID) [PMID 28514442, 33961781]; FOXA1 (IntAct/BioGRID) [PMID 25609649]; GATD3 (BioGRID) [PMID 32877691]; GCSH (BioGRID) [PMID 33961781]; GDI2 (BioGRID) [PMID 35831314]; GFM1 (BioGRID) [PMID 32877691]; GIPC1 (BioGRID) [PMID 33961781]; GRSF1 (BioGRID) [PMID 29395067]; HIBADH (BioGRID) [PMID 33961781]; HMGCL (BioGRID) [PMID 26186194, 28514442, 33961781]; HNF4A (BIND) [PMID 14988562]; HNRNPH2 (BioGRID) [PMID 33961781]; HSPD1 (IntAct/BioGRID) [PMID 29568061]; HULC (BioGRID) [PMID 32572027]; ISCA1 (BioGRID) [PMID 33961781]; LAX1 (BioGRID) [PMID 33961781]; LGALSL (BioGRID) [PMID 35831314].
MGME1 interacts with LRPPRC (BioGRID) [PMID 32877691]; LUZP1 (IntAct/BioGRID) [PMID 28514442, 33961781]; MAGEA11 (IntAct/BioGRID/HPRD) [PMID 16189514]; MDH2 (BioGRID) [PMID 32877691]; METTL17 (BioGRID) [PMID 32877691]; MGST3 (IntAct) [PMID 29568061]; MIPEP (IntAct/BioGRID) [PMID 28514442, 33961781]; MRM1 (BioGRID) [PMID 29568061]; MRM2 (BioGRID) [PMID 33961781]; MRPL11 (BioGRID) [PMID 32877691]; MRPL46 (IntAct/BioGRID) [PMID 26186194, 28514442, 33961781]; MRPL58 (BioGRID) [PMID 32877691]; MRPS12 (BioGRID) [PMID 32877691]; MRPS17 (BioGRID) [PMID 33961781]; MRPS2 (BioGRID) [PMID 33961781]; MRPS23 (BioGRID) [PMID 33961781]; MRPS25 (BioGRID) [PMID 33961781]; MRPS26 (BioGRID) [PMID 32877691]; MTERF3 (BioGRID) [PMID 32877691]; MTIF3 (BioGRID) [PMID 32877691]; MTRES1 (BioGRID) [PMID 32877691]; MTRF1L (BioGRID) [PMID 32877691]; NPTX2 (BioGRID) [PMID 33961781]; NUP153 (BioGRID) [PMID 35831314]; OGDHL (BioGRID) [PMID 33961781].
MGME1 interacts with OXLD1 (BioGRID) [PMID 26186194]; PAEP (BioGRID) [PMID 33961781]; PDHA1 (BioGRID) [PMID 34079125]; PDK1 (IntAct/BioGRID) [PMID 29568061]; PICK1 (IntAct/BioGRID) [PMID 32296183]; PMPCA (BioGRID) [PMID 32877691]; POLG (IntAct/BioGRID) [PMID 28514442, 33961781]; PRR3 (BioGRID) [PMID 33961781]; RAB24 (BioGRID) [PMID 33961781]; RAF1 (BioGRID) [PMID 36244648]; RBPJ (BioGRID) [PMID 36129980]; RNF4 (BioGRID) [PMID 33961781]; RPUSD4 (BioGRID) [PMID 32877691]; SMC1A (IntAct/BioGRID) [PMID 26496610]; SOX13 (BioGRID) [PMID 33961781]; SSBP1 (BioGRID) [PMID 32877691]; STYK1 (BioGRID) [PMID 33961781]; SUGT1 (BioGRID) [PMID 33961781]; TBRG4 (BioGRID) [PMID 32877691]; TCEAL2 (BioGRID) [PMID 33961781]; TFAM (BioGRID) [PMID 32877691]; THEM5 (BioGRID) [PMID 33961781]; THNSL1 (IntAct/BioGRID) [PMID 28514442, 33961781]; TRAP1 (BioGRID) [PMID 34079125]; TRIM45 (IntAct/BioGRID) [PMID 28514442, 33961781].
MGME1 interacts with TRIM67 (BioGRID) [PMID 36215168]; TRMT61B (IntAct/BioGRID) [PMID 29568061]; TSFM (BioGRID) [PMID 32877691]; TUBGCP4 (IntAct/BioGRID) [PMID 24981860]; TUFM (BioGRID) [PMID 32877691]; VWA8 (BioGRID) [PMID 32877691]; WDHD1 (IntAct/BioGRID) [PMID 28514442, 33961781]; WIF1 (BioGRID) [PMID 33961781]; ZBTB2 (BioGRID) [PMID 33961781]; ZNF691 (BioGRID) [PMID 33961781]; ZRANB1 (BioGRID) [PMID 35944360].